Aurora kinase B (AURKB)
Therapeutic Target Database, clinical trial target

Gene: AURKB
Synonyms: Serine/threonine-protein kinase aurora-B; Serine/threonine-protein kinase 5; Serine/threonine-protein kinase 12; Serine/threonine protein kinase 12; STK5; STK12; Aurora/IPL1-related kinase 2; Aurora-related kinase 2; Aurora-B; Aurora-2 kinase; Aurora-2; Aurora- and Ipl1-like midbody-associated protein 1; Aurora 1; ARK2; ARK-2; AIRK2; AIM1; AIM-1; AIK2
Class: Kinase
EC number: EC 2.7.11.1
Function: The CPC complex has essential functions at the centromere in ensuring correct chromosome alignment and segregation and is required for chromatin-induced microtubule stabilization and spindle assembly. Involved in the bipolar attachment of spindle microtubules to kinetochores and is a key regulator for the onset of cytokinesis during mitosis. Required for central/midzone spindle assembly and cleavage furrow formation. Key component of the cytokinesis checkpoint, a process required to delay abscission to prevent both premature resolution of intercellular chromosome bridges and accumulation of DNA damage: phosphorylates CHMP4C, leading to retain abscission-competent VPS4 (VPS4A and/or VPS4B) at the midbody ring until abscission checkpoint signaling is terminated at late cytokinesis. AURKB phosphorylates the CPC complex subunits BIRC5/survivin, CDCA8/borealin and INCENP. Phosphorylation of INCENP leads to increased AURKB activity. Other known AURKB substrates involved in centromeric functions and mitosis are CENPA, DES/desmin, GPAF, KIF2C, NSUN2, RACGAP1, SEPT1, VIM/vimentin, HASPIN, and histone H3. A positive feedback loop involving HASPIN and AURKB contributes to localization of CPC to centromeres. Phosphorylation of VIM controls vimentin filament segregation in cytokinetic process, whereas histone H3 is phosphorylated at 'Ser-10' and 'Ser-28' during mitosis (H3S10ph and H3S28ph, respectively). A positive feedback between HASPIN and AURKB contributes to CPC localization. AURKB is also required for kinetochore localization of BUB1 and SGO1. Phosphorylation of p53/TP53 negatively regulates its transcriptional activity. Key regulator of active promoters in resting B- and T-lymphocytes: acts by mediating phosphorylation of H3S28ph at active promoters in resting B-cells, inhibiting RNF2/RING1B-mediated ubiquitination of histone H2A and enhancing binding and activity of the USP16 deubiquitinase at transcribed genes. Serine/threonine-protein kinase component of the chromosomal passenger complex (CPC), a complex that acts as a key regulator of mitosis.

Drugs by highest clinical status
Phase 3: AT9283 (modulator); Rosiglitazone + metformin (inhibitor)
Phase 2: VX-680 (inhibitor); ABT-348 (modulator); PHA-739358 (inhibitor)
Phase 1: TAK-901 (inhibitor); BI-831266 (modulator); BI-811283 (inhibitor); AZD-1152-HQPA (modulator); BI-847325 (modulator); R763 (inhibitor); GSK1070916 (modulator); MK-5108 (inhibitor); GSK1070916A (modulator); HPP-607 (inhibitor); CYC116 (inhibitor); AMG 900 (modulator); SNS-314 (inhibitor)
Discontinued in Phase 1: PF-03814735 (inhibitor)
Investigative: Deguelin
